'de novo' GDP-L-fucose biosynthetic process
Escherichia coli K-12, Gene Ontology annotations

The chemical reactions and pathways resulting in the formation of GDP-L-fucose from GDP-D-mannose via GDP-4-dehydro-6-deoxy-D-mannose, requiring the functions of GDP-mannose 4,6-dehydratase (EC:4.2.1.47) and GDP-L-fucose synthase (EC:1.1.1.271).

Identifier: GO:0042351
Synonyms: 'de novo' GDP-L-fucose anabolism; 'de novo' GDP-L-fucose biosynthesis; 'de novo' GDP-L-fucose formation; 'de novo' GDP-L-fucose synthesis; GDP-L-fucose biosynthesis, de novo pathway; GDP-L-fucose biosynthetic process, de novo pathway
Parent terms: is a GDP-mannose metabolic process; is a GDP-L-fucose biosynthetic process
Aspect: biological process
Evidence codes: IBA biological aspect of ancestor; IEA electronic annotation

Genes annotated directly (2):
- fcl (GDP-L-fucose synthase): involved in, IEA
- gmd (GDP-mannose 4,6-dehydratase): involved in, IBA; IEA
